Organism: Homo sapiens
Source: Rat Genome Database Pathway Ontology annotations
Evidence codes: EXP inferred from experiment

Genes annotated directly: EXP from SMPDB (24):
ABCB1, ABCC1, ABCC2, ABCG2, BCHE, CES1, CES2, CYP3A4, CYP3A5, DNAJB11, ERP29, HSP90B1, HSPA5, HYOU1, PDIA2, PDIA4, PDIA6, PPIB, SDF2L1, SLCO1B1, TOP1, UGT1A1, UGT1A10, UGT1A9

Pathway: irinotecan pharmacokinetics pathway
The pathway of processing - absorption, distribution, metabolism or elimination - of irinotecan, a drug used in the treatment of several types of cancer. Genetic variations can result in changes in the availability of the drug.
Identifier: PW:0001225
Parent terms: is a irinotecan drug pathway
